Organism: Rattus norvegicus
Source: miEAA, GO Annotations indirect mature

microRNAs (8):
rno-miR-1-3p rno-miR-181a-5p rno-miR-187-3p rno-miR-192-5p rno-miR-21-5p rno-miR-293-5p rno-miR-29c-3p rno-miR-338-3p

microRNA set: cytoskeletal protein binding (GO:0008092)
